2,3-dimethoxy-1,4-naphthoquinone
Homo sapiens, Harmonizome dataset CTD Gene-Chemical Interactions

A naphthoquinone that is 1,4-naphthoquinone bearing two methoxy substituents at positions 2 and 3. Redox-cycling agent that induces intracellular superoxide anion formation and, depending on the concentration, induces cell proliferation, apoptosis or necrosis. Used to study the role of ROS in cell toxicity, apoptosis, and necrosis. (Chemical Entities of Biological Interest Ontology, CHEBI_64215)

Link: http://ctdbase.org/detail.go?type=chem&acc=C063002
Set type: chemical
Association: gene-chemical associations by manual literature curation
Measurement: association by literature curation

Genes (8):
- CASP3 (caspase 3)
- DDIT3 (DNA damage inducible transcript 3)
- EIF2AK3 (eukaryotic translation initiation factor 2 alpha kinase 3)
- EIF2S1 (eukaryotic translation initiation factor 2 subunit alpha)
- FN1 (fibronectin 1)
- GCLM (glutamate-cysteine ligase modifier subunit)
- NFE2L2 (NFE2 like bZIP transcription factor 2)
- PON2 (paraoxonase 2)
